regulation of actin filament bundle assembly
Homo sapiens, miEAA, miRPathDB GO Biological process mature

microRNAs (21):
- hsa-miR-1-3p
- hsa-miR-101-3p
- hsa-miR-124-3p
- hsa-miR-125b-1-3p
- hsa-miR-126-3p
- hsa-miR-133a-5p
- hsa-miR-133b
- hsa-miR-135a-5p
- hsa-miR-138-5p
- hsa-miR-144-5p
- hsa-miR-145-5p
- hsa-miR-146a-5p
- hsa-miR-148a-3p
- hsa-miR-200b-3p
- hsa-miR-200c-3p
- hsa-miR-206
- hsa-miR-221-3p
- hsa-miR-224-5p
- hsa-miR-23a-3p
- hsa-miR-31-5p
- hsa-miR-625-3p
